Organism: Homo sapiens
Source: Harmonizome dataset GO Biological Process Annotations 2015
Set type: biological process

Genes (50):
FGF2, IMPA1, IMPA2, INPP1, INPP4A, INPP4B, INPP5A, INPP5B, INPP5D, INPP5E, INPP5J, INPP5K, INPPL1, IP6K1, IP6K2, IP6K3, IPMK, IPPK, ISYNA1, ITPK1, ITPKA, ITPKB, ITPKC, MINPP1, MTMR2,
MTMR7, NUDT10, NUDT11, NUDT3, NUDT4, OCRL, PLCB1, PLCB2, PLCB3, PLCB4, PLCD1, PLCD3, PLCE1, PLCG1, PLCG2, PLCH1, PLCH2, PLCZ1, PLD4, PPIP5K1, PPIP5K2, PTAFR, PTEN, PTPMT1, SYNJ1

Set: inositol phosphate metabolic process
The chemical reactions and pathways involving inositol phosphate, 1,2,3,4,5,6-cyclohexanehexol, with one or more phosphate groups attached. (Gene Ontology, GO_0043647)
Link: http://amigo.geneontology.org/amigo/term/GO:0043647
